# protein transport along microtubule (GO:0098840)

Organism: Caenorhabditis elegans
Source: WormEnrichr library GO Biological Process GeneRIF
Set type: genes linked to the term through PubMed papers that mention both

Genes (10):
- unc-104 (Kinesin-like protein unc-104)
- tbb-4 (Tubulin beta-4 chain)
- osm-3 (Osmotic avoidance abnormal protein 3)
- ifta-1 (Anaphase-promoting complex subunit 4-like WD40 domain-containing protein)
- rab-8 (Ras-related protein Rab-8A)
- arl-8 (ADP-ribosylation factor-like protein 8B)
- dyrb-1 (Dynein light chain roadblock)
- arx-7 (Actin-related protein 2/3 complex subunit 5)
- unc-16 (JNK-interacting protein)
- tba-5 (Tubulin alpha chain)
